microRNA: cfa-miR-500
Species: Canis lupus familiaris
Database: miRDB v6.0
Method: targets predicted by MirTarget, scored from 50 to 100; a score above 80 is most likely real

Predicted targets, score 80 to 90 (16):
RAB5B, NRF1, NECAP1, SWT1, RUFY3, PPP4R1, TLK1, RGS20, KBTBD2, NFAT5, ZNF711, CCDC6, HERC2, ITGA6, PDS5B, MYOZ3

Predicted targets, score 90 to 100 (5):
SOCS2 DAAM1 ELAVL2 LIN54 KCNK10

Transcript models since retired from RefSeq, score 80 or more (59):
XM_005618202 XM_005618203 XM_005618382 XM_005619289 XM_005619292 XM_005620767 XM_005620768 XM_005622437 XM_005623479 XM_005623725 XM_005623727 XM_005623728 XM_005626679 XM_005626681 XM_005626685 XM_005626687 XM_005628711 XM_005629223 XM_005637978 XM_005637979 XM_005637981 XM_005637983 XM_005637984 XM_005637985 XM_005641542
XM_014109236 XM_014109237 XM_014110006 XM_014110007 XM_014111877 XM_014111878 XM_014111879 XM_014111880 XM_014111882 XM_014111883 XM_014111884 XM_014112283 XM_014112453 XM_014115581 XM_014117332 XM_014117797 XM_014119011 XM_014119028 XM_014119029 XM_014119031 XM_014119032 XM_014119033 XM_014119034 XM_014119038 XM_014119724
XM_014119725 XM_535270 XM_536209 XM_537472 XM_539508 XM_540737 XM_543127 XM_547436 XM_843708
